GO term: L-methionine cycle
Species: Danio rerio
Database: Gene Ontology annotations
Description: A cyclic series of interconversions involving S-adenosyl-L-homocysteine, L-homocysteine, L-methionine and S-adenosyl-L-methionine (SAM). Couples utilization of the methyl group of SAM with recycling of the homocysteinyl group and regeneration of L-methionine.
Identifier: GO:0033353
Synonyms: activated methyl cycle; S-adenosylmethionine cycle; SAM cycle
Parent terms: is a L-methionine metabolic process; is a modified amino acid metabolic process; is a purine ribonucleoside metabolic process; is a S-adenosylmethionine metabolic process; is a homocysteine metabolic process
Aspect: biological process
Evidence codes: IBA biological aspect of ancestor; IEA electronic annotation; IMP mutant phenotype; ISS sequence or structural similarity

Genes annotated directly (6):
- adi1 (acireductone dioxygenase 1): involved in, IEA; ISS; IBA
- ahcy (adenosylhomocysteinase): acts upstream of or within, IMP PMID:19201949
- apip (APAF1 interacting protein): involved in, IEA; ISS; IBA
- enoph1 (enolase-phosphatase 1): involved in, IEA; ISS; IBA
- mri1 (methylthioribose-1-phosphate isomerase 1): involved in, IBA
- mtap (methylthioadenosine phosphorylase): involved in, IBA
